ZBTB40 (zinc finger and BTB domain containing 40)
Homo sapiens, ChEA3 tissue library, ovary

Content: genes co-expressed with the factor in samples of this tissue

Co-expressed genes (300):
FAM86MP, EMX1, AC004381.8, FAM170B, PPP5D1P, DSG1, CLDN20, RARRES2P7, RP11-382N13.6, PHYKPL, SPATA12, RP11-293D9.2, RP11-413E6.2, RP5-1120P11.4, TP73, TEKTL1, GOLGA2P10, GLRA4, GAS2L1P2, CH17-140K24.8, FKBP4P8, AF228730.13, PAQR3, CNN2P10, SLC6A2,
RSPO1, TRMT112P4, LL22NC03-30E12.11, PPM1F, LA16C-60G3.7, OR4A17P, GDF10, IGHV7-56, CTA-298G8.2, KRTAP13-1, AC007040.11, DLK1, KCNIP3, SLAMF8, RPL12P42, FAM47A, RP11-629O4.1, IGHV3OR16-13, ANK2, NANOGP9, FKBP4P2, PHKA2, LRRC3B, BGLAP, ZNHIT1P1,
NLRP11, PIK3R6, NHLRC1, E2F3P2, CICP13, NBL1, TRPV3, RIMS3, CMIP, SFSWAP, RP11-373A6.1, MATCAP1, DPH7, CDAN1, RAD17P2, NPAS1, RP11-536C10.11, RP1-164L12.1, KLHL8, RNASE12, SEPTIN8, SEPTIN6, GLI1, IGF2BP1, HCG4B,
DCAF8L2, EPB41L2, PLA2G2F, ZNF275, WASH5P, DACH2, MSL1, SLC25A34, UBE2D3P3, SEC16A, SHKBP1, METTL21AP1, RP11-457D20.2, ENGASE, DUSP8P1, RP4-785G19.2, CNKSR1, MKNK2, SMG5, RP11-540D14.8, NLGN3, RP13-346H10.2, DNAI1, TCAM1P, OR3A5P,
SLC6A12, ERMARD, RP11-294O2.1, DGCR8, OR10Q2P, MTCYBP13, RP11-212F11.1, NPAS2, TOB2P1, AC004980.9, THPO, CREB5, NPM1P2, CHST3, NCOA6, U82695.5, RP11-173M1.5, ERVW-2, MTRF1LP1, BRD3OS, HERC2P2, CLASP1, MSL3, ARHGAP21, FABP5P3,
FBF1, AMFR, EFCAB9, GLCCI1, RP11-561N12.1, MAP2K1, BMPER, FAM168B, MVB12B, ARL4AP1, HDHD5, AC020915.2, RPS15AP6, TPCN1, AC005105.2, MBOAT4, CTD-2509G16.3, SDHCP1, ELOA3DP, TMEM130, MYO5A, RP11-536C10.1, FAM13B, RAB11FIP3, DNAJA1P4,
OR13C6P, ZNF285BP, HSD17B1, RP11-20P5.2, PRRC2B, RP11-736I10.2, ICE2P1, PRKCA, THAP12P6, RBM6, RP11-474N8.9, LCN9, BCLAF1P1, SMC6, RPS2P35, AFF2, KBTBD11-OT1, DPY19L2P3, TMEM131, TCAF1P1, ACSBG1, CHTF8P1, C11orf87, CACNB1, PCP2,
CIDEC, OR2S1P, DDX51, STRADB, YWHAZP7, TBC1D4, CHCHD2P8, PIEZO1P2, CICP12, LYPLA1P3, MAP3K14, HERC2, PDZD8, ZNF132, PTTG1P1, CYP4F29P, OR7E162P, SUPT6H, DUSP8P2, DNAJA3, PTPN21, PPP1R11, NGB, DPYD, CTNS,
PUS10, CCDC12, TBC1D9B, SLTM, RP11-404K5.2, MYL12AP1, RP11-438O11.1, DUSP5P1, MCM8, PCNX1, FBXW2, MRTFA, GIT2, ZCCHC14, TRIM17, SPRY4, DCLK3, TRAM2, SRRM2, C14orf132, VENTX, WDR88, RP11-22C11.1, ERVFRD-3, TLN1,
GRAMD4, XPO6, AL589743.1, FAM53B, CYP2T3P, AC092638.2, ATP8B2, IGF2R, AC109344.1, TSPAN17, TBX4, RP4-580O19.2, CCDC69, PSMD10P3, LMF2, VN1R78P, IRGM, JADE1, PHF7, CLCN3, IL2RA, GBX1, HSP90B2P, SH3GL1P1, SLC17A7,
GPRASP2, SLC26A10P, OR6K5P, WDR59, MVK, RP11-723O4.3, KLC1, USP22, PRR5L, TSGA13, TAS1R3, CAMSAP1, GREB1L, CDRT15, TMEM184B, OR7E125P, IL37, CCNL2, SPTAN1, RP11-228M15.1, KIF13B, MAP3K3, TBC1D3B, GABRD, PRKD1,
WASF2, NOTUM, TGIF2P1, TRAPPC10, SDCBPP3, CFAP299, RP5-874C20.8, SNRNP70, ZNF865, CTC-360J11.4, RP11-22B23.1, TXNDC5, ABC12-47964100C23.1, ATP5F1AP3, AC019109.1, SLC23A2, ZZEF1, RP11-259G18.2, RPS20P21, SLC22A15, RP11-807C20.2, ZNF462, ARHGEF6, SUN2, ZNF189
